Kinase: CDK9 (cyclin dependent kinase 9)
Species: Homo sapiens
Database: KEA3, PhosphoNetworks.rawKSI library
Content: substrates found on protein microarrays (PhosphoNetworks)

Substrates (22):
- PBX2 (PBX homeobox 2)
- CSRP3 (cysteine and glycine rich protein 3)
- GNA12 (G protein subunit alpha 12)
- KLHL5 (kelch like family member 5)
- PTBP1 (polypyrimidine tract binding protein 1)
- CHEK2 (checkpoint kinase 2)
- PDS5A (PDS5 cohesin associated factor A)
- MED30 (mediator complex subunit 30)
- SOX10 (SRY-box transcription factor 10)
- ASAP3 (ArfGAP with SH3 domain, ankyrin repeat and PH domain 3)
- MDFI (MyoD family inhibitor)
- NEUROD1 (neuronal differentiation 1)
- NUP133 (nucleoporin 133)
- NPM1 (nucleophosmin 1)
- UBE2L3 (ubiquitin conjugating enzyme E2 L3)
- PRKACA (protein kinase cAMP-activated catalytic subunit alpha)
- HMGN3 (high mobility group nucleosomal binding domain 3)
- NOC2L (NOC2 like nucleolar associated transcriptional repressor)
- ETS1 (ETS proto-oncogene 1, transcription factor)
- MACROD1 (mono-ADP ribosylhydrolase 1)
- NDUFB4 (NADH:ubiquinone oxidoreductase subunit B4)
- MYOG (myogenin)
